Organism: Homo sapiens
Source: ChEA3, Enrichr query co-occurrence library
Content: the 300 genes that most often appear with the factor in gene lists submitted for enrichment analysis

Co-occurring genes (298):
BHLHE40, NCOA3, ITM2C, CTDSP2, EGR1, HOOK2, JUND, CDKN1A, LRIG1, DDIT4, DDOST, JUNB, TRAF3, GDF15, BTG2, LDLR, FOS, JUN, PKN1, PRNP, MRPS12, GADD45A, HHAT, LMNA, GNPDA1,
ADM, DDR2, PXDN, HSPB1, AURKB, DUSP12, COLEC11, KLF6, ATF3, IRF1, ABCB1, EHD1, RHOB, PPP1R15A, AHNAK, DNPEP, DPYSL2, SQSTM1, CCND1, SLC7A5, IER5, FASN, DUSP5, ID3, DUSP6,
PITRM1, NFKBIA, PRKCSH, MLF2, CEBPD, FEM1C, PHGDH, TUBB4B, CSRNP1, MKNK2, EPRS1, MT2A, RBM14, SERPINB8, SREBF1, FANCA, ID1, CSTB, NHERF1, EFNA2, MARCKSL1, S100A10, MXD4, REPIN1, CEBPB,
IER2, PDPK1, BCL3, TUBB2A, BCL6, SERTAD1, SGK1, ATF5, PHLDA1, SH3BP5L, TXNIP, ZFP36, IER3, GADD45B, NDRG1, PLPPR3, LRRC41, POLR1G, ZNF692, MRPS7, MYH9, TUBA1B, RGS2, MRTFA, VSIG2,
DHRS3, NEURL1, ZFP36L2, MRPL41, TNFRSF14, ZMIZ1, IRF7, PCDHB16, ATP6AP1, ID2, GATD3, SIPA1, E2F2, MID1IP1, NINJ1, MYC, TUBA1A, CCND3, B4GALT3, HOOK1, KHSRP, ACSS2, FADS1, ERRFI1, GUK1,
FDPS, OSER1, CFL1, TUBA4A, CD82, HMG20B, SLC27A3, INF2, COQ8A, STK40, H2AX, TRIB1, ISG15, NCOR2, BLCAP, KLF4, CDC42EP4, ST3GAL1, SMIM29, STAT3, ACTB, SLC16A3, SLC38A2, THEM6, TRIM8,
IFITM3, PKM, DUSP3, AVPI1, S100A6, EFHD2, ANXA1, ALDOA, TNFRSF12A, VIM, SERPINH1, KLF10, FTH1, SLC2A1, CDC20, RIPOR1, DNAJB1, LGALS3BP, IDI1, SOX4, IVNS1ABP, ARHGEF2, TIMP1, ISG20, CXXC5,
TNFRSF1A, INSIG1, MCM7, PLK2, LRCH4, KLF2, H1-0, CXXC1, SLC22A5, CTSB, MGST3, NIBAN2, GLRX, NOTCH1, BAG3, TENT5A, TOB1, LRP10, TP53INP1, MAT2A, ARID5B, GRN, VEGFA, CEMIP2, STK17B,
UBE2T, IRF9, BRD2, PTP4A3, ITPKB, KLF13, ARHGAP45, CYFIP2, IFI6, CCL13, STAT1, TPP1, SLC38A1, WARS1, HPCAL1, PGF, PUF60, MXD1, ACTN1, RANGAP1, STIP1, CXCR4, SMG5, TXLNA, BLVRB,
DHCR7, BTG1, ZFP36L1, DYNC1H1, CSRP1, TMEM79, PTBP1, CD44, SCAMP3, MCL1, NOL6, CCL2, MEF2D, ULK1, SH3BGRL3, ETFB, LY6E, MAFF, IRF2BPL, NPPC, DCXR, WDR74, SLC25A28, LMO4, IRF2BP2,
PDXK, MMD, PMAIP1, AURKAIP1, ZC3H12A, ATP2B4, PFKFB3, POLR1B, E2F1, FNDC3B, CCN1, FSCN1, IFITM2, SLC1A4, PPIF, HMGCS1, ZNF787, PIM3, CFLAR, MFGE8, ICAM1, DDIT3, B3GNT2, TRIM11, CKB,
GSDMD, YPEL5, ACTR1A, MCM3, S100A4, IFI44, PLOD1, TMED5, IRS2, CITED2, PIAS4, ARHGDIA, CELSR1, SEC14L2, SPRY2, CYB5R1, HNRNPU, SRRT, ACTG1, TSC22D1, IFI16, RNPEPL1, PLK3

Transcription factor: ZNF672 (zinc finger protein 672)
